Gonadal hypoplasia
Homo sapiens, Human Phenotype Ontology gene annotations

Identifier: HP:0008639
Synonyms: Underdeveloped gonad
Parent terms: is a Abnormal internal genitalia

Genes with this phenotype in their diseases (1):
- ERCC6 (ERCC excision repair 6, chromatin remodeling factor): De Sanctis-Cacchione syndrome (OMIM:278800)
